Gene list: ENTPD2
Species: Homo sapiens
Database: Harmonizome dataset Pathway Commons Protein-Protein Interactions
Description: ectonucleoside triphosphate diphosphohydrolase 2. The protein encoded by this gene is the type 2 enzyme of the ecto-nucleoside triphosphate diphosphohydrolase family (E-NTPDase). E-NTPDases are a family of ecto-nucleosidases that hydrolyze 5'-triphosphates. This ecto-ATPase is an integral membrane protein. Alternative splicing of this gene results in multiple transcript variants. [provided by RefSeq, Jul 2008] (NCBI Entrez Gene Database, 954)
Link: http://www.ncbi.nlm.nih.gov/gene/954
Set type: interacting protein
Association: protein-protein associations from low-throughput or high-throughput protein-protein interaction data
Measurement: association by data aggregation

Genes (2):
- HMBOX1 (homeobox containing 1)
- STX7 (syntaxin 7)
